negative regulation of proteasomal protein catabolic process
Arabidopsis thaliana, Gene Ontology annotations

Any process that stops, prevents or reduces the frequency, rate or extent of proteasomal protein catabolic process.

Identifier: GO:1901799
Synonyms: down regulation of proteasomal protein catabolic process; down regulation of proteasome-mediated protein catabolic process; down regulation of proteasome-mediated protein catabolism; down-regulation of proteasomal protein catabolic process; down-regulation of proteasome-mediated protein catabolic process; down-regulation of proteasome-mediated protein catabolism
Parent terms: is a negative regulation of protein catabolic process; is a regulation of proteasomal protein catabolic process
Regulates: negatively regulates proteasomal protein catabolic process
Child terms with annotated genes: negative regulation of ERAD pathway (3)
Aspect: biological process
Evidence codes: IBA biological aspect of ancestor; IDA direct assay

Genes annotated directly (1):
- AT3G53970 (proteasome inhibitor-like protein): acts upstream of or within, IDA PMID:27109828 | involved in, IBA

Further genes annotated to more specific terms (3):
UBP7, UBP6, AT5G65000
